GO0010952 positive regulation of peptidase activity
Mus musculus, miEAA, miRWalk GO mature

microRNAs (14):
mmu-miR-1a-3p, mmu-miR-16-5p, mmu-miR-19b-3p, mmu-miR-17-5p, mmu-miR-301b-3p, mmu-miR-15a-5p, mmu-miR-297a-5p, mmu-miR-340-5p, mmu-miR-20a-5p, mmu-miR-107-3p, mmu-miR-541-5p, mmu-miR-135a-5p, mmu-miR-425-5p, mmu-miR-103-3p
